Organism: Homo sapiens
Source: ChEA3, Enrichr query co-occurrence library
Content: the 300 genes that most often appear with the factor in gene lists submitted for enrichment analysis

Co-occurring genes (299):
NCOA3, HOOK2, PDPK1, POLR1B, LRIG1, TRAF3, BHLHE40, EGR1, MRTFA, SRCAP, FANCA, GNPDA1, PRKCSH, PXDN, ITM2C, MRPS7, MELTF, CHEK2, PRNP, PKN1, POLR1G, EPRS1, AURKB, ZMYND8, VEGFA,
HHAT, DNPEP, DDR2, CDKN1A, COLEC11, TFRC, CHD6, PIGU, HOOK1, HOOK3, FOS, BTG2, PIK3R1, FLNB, HNRNPU, PITRM1, CACNA1A, POLR2D, DHX8, CIRBP, CTDSP2, PTP4A3, KLF6, FZD9, CCND1,
FEM1C, GADD45B, DPYSL2, CELSR1, AFF4, HSPA5, NCOR2, KHSRP, PLPPR3, IGF1R, ARF4, GTPBP4, NOL6, KLF4, TEAD1, ATF3, ASPH, TXNIP, GADD45A, BANP, SERPINB8, HECA, FASN, STAT3, TFDP2,
GDF15, HSPA4, MRPS12, MYC, DDX17, PFKFB3, ILF3, VSIG2, WNK1, CHD2, POPDC1, P4HB, AGO2, SGK3, MBNL1, FGFR1, KPNA2, JUN, UIMC1, ENC1, NABP1, SMAD3, PGAP3, RBM39, ENAH,
SLC25A25, CHKA, SLC2A1, FYN, SRRM2, DUSP12, NAPSA, HSPA8, FKBP5, FN1, CHD7, NSD2, LUC7L3, ZMAT3, SMIM29, MRPL41, CPEB4, ID2, EIF5, TNIP1, UCK2, PVR, WSB1, MEF2D, KLC1,
MDM4, CISD2, SGK1, SLC16A6, ARRDC3, CDC25B, RBBP6, RREB1, SH3PXD2A, NUCLEOLIN, FOSL2, TPM1, BCL6, PDE7A, DLEC1, PPP1R10, ETV5, ETFA, AFF1, SMARCA4, FADS1, NFIL3, SMARCA2, PHF21A, IRF2BP2,
DUSP6, HNRNPH1, ATP6V0A1, ZMIZ1, CBX5, BCL2L1, AHNAK, TIA1, AKAP13, AKAP1, ELL2, H1-2, CD44, CTSB, BCL2L11, LMNA, CSTB, UBTF, IFRD1, SREBF2, ARHGAP26, GSE1, TOP1, ABCA1, RNF4,
MLF2, LRRFIP1, THBS1, ERRFI1, NFAT5, SLC7A5, MDM2, MSI2, TRIB1, NUP98, SESN2, HSP90AA1, CRY2, TMPO, TEF, SLC29A1, CBFA2T2, NAV1, NOTCH1, PBX3, SLC20A1, SFPQ, NFIC, TNRC6B, BRD2,
MXI1, JUNB, FNDC3B, INSIG1, NOP2, TNRC6A, UBE2O, FUBP1, NASP, CLIC4, CLK4, POLR2A, EP300, SATB1, XPO1, DDOST, PRC1, MIDN, XBP1P1, ZFP36L1, KDM4B, MCL1, DMTF1, SQSTM1, TOP2A,
NSD1, ETS2, SLC3A2, IER5, RCC2, SREK1, NEDD4L, NOL9, NLRP6, HSPH1, MKI67, PCDHB16, TLE3, LARP1, UNK, PLK2, GNL3, CHD1, NR5A1, DHX15, MAP4K4, PBX1, CEBPB, KIF1B, TINAGL1,
FOXK1, PDCD11, GPCPD1, FBF1, CCND2, IRS2, CITED2, PRKCA, ATXN1, ANKRD12, EFNA2, IRS1, ID1, NDRG1, BAIAP2, CCN2, SLC38A1, BPTF, GEMIN5, IRF1, TOB1, KPNB1, MYH9, MTSS1, IQSEC1,
RAPGEF1, NAV2, NPM1, PABPC1, HMGA1, BCL2, STAT1, CPEB2, ITPR1, CYFIP2, MARK3, PDLIM7, MATR3, PPP1R15A, CREB1, NOP58, CCNG2, ANKRD10, HIVEP2, HNRNPH3, CHD3, JMY, ST3GAL1, NPPC

Transcription factor: ZNF346 (zinc finger protein 346)
